Organism: Saccharomyces cerevisiae S288C
Source: Alliance of Genome Resources disease annotations
Evidence codes: IEA electronic annotation

Associated genes (1):
- GUF1 (GTPase GUF1): implicated via orthology, IEA based on GUF1 (Hsa)

Disease: developmental and epileptic encephalopathy 40
A developmental and epileptic encephalopathy that has material basis in homozygous or compound heterozygous mutation in the GUF1 gene on chromosome 4p12.
Identifier: DOID:0080427
Synonyms: DEE40; early infantile epileptic encephalopathy 40; EIEE40; GUF1-RELATED CONDITION
Parent terms: is a early infantile epileptic encephalopathy; is a autosomal recessive disease; is a developmental and epileptic encephalopathy
